# orofaciodigital syndrome

Organism: Danio rerio
Source: Alliance of Genome Resources disease annotations
Evidence codes: IEA electronic annotation

A syndrome that is characterized by malformations of the face, oral cavity, and digits.

Associated genes (3):
- si:dkey-243i1.1 (si:dkey-243i1.1): implicated via orthology, IEA based on KIAA0753 (Hsa)
- tmem231 (transmembrane protein 231): implicated via orthology, IEA based on tmem-231 (Cel)
- zrsr2 (zinc finger (CCCH type), RNA-binding motif and serine/arginine rich 2): implicated via orthology, IEA based on ZRSR2 (Hsa)

Further genes annotated to more specific terms (13):
c2cd3, cplane1, ddx59, ift57, intu, nek1, ofd1, rab34a, rab34b, scnm1, tbc1d32, tmem107, tmem107l

Identifier: DOID:4501
Synonyms: dysplasia linguofacialis; Gorlin Psaume syndrome; oral-facial-digital syndrome; orodigitofacial dysostosis; orodigitofacial syndrome; oro-facio-digital syndrome
Parent terms: is a dysostosis; is a syndrome; is a Sex Chromosome Disorders; is a Multiple Abnormalities; is a Craniofacial Abnormalities
Child terms with annotated genes: orofaciodigital syndrome I (1); orofaciodigital syndrome V (1); Joubert syndrome with orofaciodigital defect (1); orofaciodigital syndrome IX (1); orofaciodigital syndrome XIV (1); orofaciodigital syndrome II (1); orofaciodigital syndrome XIX (1); orofaciodigital syndrome XVIII (1); orofaciodigital syndrome XX (2); orofaciodigital syndrome XVI (2); orofaciodigital syndrome XVII (1)
